nuclear-transcribed mRNA catabolic process, no-go decay (GO:0070966)
Mus musculus, miEAA, GO Annotations indirect mature

microRNAs (16):
mmu-miR-669a-3p, mmu-miR-24-3p, mmu-miR-466n-3p, mmu-miR-669m-3p, mmu-miR-669a-3-3p, mmu-miR-466e-3p, mmu-miR-669f-3p, mmu-miR-466a-3p, mmu-miR-467g, mmu-miR-297b-3p, mmu-miR-149-5p, mmu-miR-466d-3p, mmu-miR-124-3p, mmu-miR-19b-3p, mmu-miR-324-3p, mmu-miR-669o-3p
